GO term: double-stranded DNA endonuclease activity
Species: Macaca mulatta
Database: Gene Ontology annotations
Description: Catalysis of the hydrolysis of ester linkages within a double-stranded DNA molecule by creating internal breaks.
Identifier: GO:1990238
Synonyms: double-stranded DNA endodeoxyribonuclease activity
Parent terms: is a DNA endonuclease activity; is a hydrolase activity, acting on ester bonds
Aspect: molecular function
Evidence codes: IBA biological aspect of ancestor

Genes annotated directly (1):
- RAG1 (recombination activating 1): contributes to, IBA
